microRNA set: Elavl2
Species: Mus musculus
Database: miEAA, miRTarBase mature

microRNAs (2):
mmu-miR-26a-5p, mmu-miR-3071-5p
